Organism: Canis lupus familiaris
Source: Gene Ontology annotations
Aspect: biological process
Evidence codes: IEA electronic annotation

Genes annotated directly (2):
- ACVR1 (activin A receptor type 1): involved in, IEA
- WNT3A (Wnt family member 3A): involved in, IEA

Further genes annotated to more specific terms (1):
TBX5

GO term: cardiac muscle cell fate commitment
The commitment of cells to specific cardiac muscle cell fates and their capacity to differentiate into cardiac muscle cells. Cardiac muscle cells are striated muscle cells that are responsible for heart contraction.
Identifier: GO:0060923
Synonyms: cardiomyocyte cell fate commitment; heart muscle cell fate commitment
Parent terms: is a muscle cell fate commitment; is a cardiac cell fate commitment; part of cardiac muscle cell differentiation
Child terms with annotated genes: cardiac pacemaker cell fate commitment (1)
